# adenoid hypertrophy

Organism: Rattus norvegicus
Source: Alliance of Genome Resources disease annotations
Evidence codes: IEP expression pattern

An upper respiratory tract disease characterized by the unusual growth of the adenoid tonsil; has symptom snoring, has symptom hyponasality, has symptom otitis media with effusion, has symptom mouth breathing.

Associated genes (6):
- Tnf (tumor necrosis factor): marker, IEP PMID:38572767
- Il17a (interleukin 17A): marker, IEP PMID:38572767
- Il4 (interleukin 4): marker, IEP PMID:38572767
- Tgfb1 (transforming growth factor, beta 1): marker, IEP PMID:38572767
- Il13 (interleukin 13): marker, IEP PMID:38572767
- Rnase3 (ribonuclease A family member 3): marker, IEP PMID:38572767

Identifier: DOID:0060311
Synonyms: adenoidal hypertrophy; enlarged adenoids
Parent terms: is a upper respiratory tract disease
